Disease: alternating hemiplegia of childhood
Species: Danio rerio
Database: Alliance of Genome Resources disease annotations
Description: A hemiplegia characterized by recurrent episodes of temporary weakness or complete paralysis on one or both sides of the body.
Identifier: DOID:0050635
Synonyms: AHC; alternating hemiplegia; alternating hemiplegia syndrome
Parent terms: is a hemiplegia
Evidence codes: IEA electronic annotation

Associated genes (3):
- atp1a2a (ATPase Na+/K+ transporting subunit alpha 2a): implicated via orthology, IEA based on ATP1A2 (Hsa)
- atp1a3a (ATPase Na+/K+ transporting subunit alpha 3a): implicated via orthology, IEA based on ATP1A3 (Hsa), Atp1a3 (Mmu)
- atp1a3b (ATPase Na+/K+ transporting subunit alpha 3b): implicated via orthology, IEA based on ATP1A3 (Hsa), Atp1a3 (Mmu)
